GO term: cellular response to histamine
Species: Rattus norvegicus
Database: Gene Ontology annotations
Description: Any process that results in a change in state or activity of a cell (in terms of movement, secretion, enzyme production, gene expression, etc.) as a result of a histamine stimulus. Histamine, the biogenic amine 2-(1H-imidazol-4-yl)ethanamine, is involved in local immune responses as well as regulating physiological function in the gut and acting as a neurotransmitter.
Identifier: GO:0071420
Synonyms: cellular response to histamine stimulus
Parent terms: is a response to histamine; is a cellular response to nitrogen compound
Aspect: biological process
Evidence codes: IDA direct assay; IEP expression pattern; ISO sequence orthology; ISS sequence or structural similarity

Genes annotated directly (9):
- Diaph1 (diaphanous-related formin 1): involved in, ISO
- Fgfr1 (Fibroblast growth factor receptor 1): involved in, IEP PMID:23497494
- Gabra1 (gamma-aminobutyric acid type A receptor subunit alpha 1): involved in, IDA PMID:18281286
- Gabrb1 (gamma-aminobutyric acid type A receptor subunit beta1): involved in, IDA PMID:18281286
- Gabrb2 (gamma-aminobutyric acid type A receptor subunit beta 2): involved in, IDA PMID:18281286
- Gabrb3 (gamma-aminobutyric acid type A receptor subunit beta 3): involved in, ISS; ISO
- Gabrg2 (gamma-aminobutyric acid type A receptor subunit gamma 2): involved in, ISS; ISO
- Hrh1 (histamine receptor H 1): involved in, ISS; ISO
- Hrh2 (histamine receptor H 2): involved in, IEP PMID:1313563
